Compound: eugenol
Species: Homo sapiens
Database: DSigDB
Evidence: ChEMBL activity

Targets (1):
- ALDH1A1 (aldehyde dehydrogenase 1 family member A1): Potency 14125.4 nM
